decreased protein localization to shmoo tip membrane
Schizosaccharomyces pombe, PomBase single-locus phenotype annotations

A cell phenotype in which the localization of a protein to the plasma membrane at the tip of a shmoo, or mating projection, is decreased.

Identifier: FYPO:0006587
Synonyms: decreased protein localisation to shmoo tip membrane; decreased protein localization to mating projection tip membrane; decreased protein localization to plasma membrane at shmoo tip; decreased protein localization to shmoo membrane fusion domain; reduced protein localization to shmoo tip membrane
Parent terms: is a abnormal protein localization to shmoo tip membrane
Child terms with annotated genes: decreased protein localization to shmoo tip membrane, with protein mislocalized to endoplasmic reticulum (1); decreased protein localization to shmoo tip membrane, with protein distributed in plasma membrane (6)

Genes whose perturbation gives this phenotype (3):
- dni1 (tetraspan protein, claudin Dni1): dni1-C58S,C68S (amino_acid_mutation, Not assayed or wild type, microscopy) PMID:29134248; dni1-C58S,C68S,C75S (amino_acid_mutation, Not assayed or wild type, microscopy) PMID:29134248
- dni2 (claudin-like protein Dni2): dni2-deltaCT (partial_amino_acid_deletion, Not assayed or wild type, microscopy) PMID:29134248; dni2-C74SC85S (amino_acid_mutation, Not assayed or wild type, microscopy) PMID:29134248; dni2-C85S (amino_acid_mutation, Not assayed or wild type, microscopy) PMID:29134248; 1 more
- fus1 (formin Fus1): fus1delta (deletion, microscopy) PMID:34382996

Further genes annotated to more specific terms (4):
- end4 (clathrin adaptor End4)
- map3 (pheromone M-factor receptor Map3)
- myo52 (myosin type V)
- rgs1 (G-protein-signaling regulator Rgs1)
